Organism: Macaca mulatta
Source: Gene Ontology annotations
Aspect: molecular function
Evidence codes: IBA biological aspect of ancestor; IEA electronic annotation

Genes annotated directly (1):
- SMPD1: enables, IBA; IEA

GO term: acid sphingomyelin phosphodiesterase activity
Catalysis of the reaction: H2O + sphingomyelin = ceramide + choline phosphate + H+ in an acidic environment.
Identifier: GO:0061750
Synonyms: acid sphingomyelinase
Parent terms: is a sphingomyelin phosphodiesterase activity
